Organism: Homo sapiens
Source: Harmonizome dataset GO Biological Process Annotations 2015
Set type: biological process

Genes (24):
ACVR2B, ACVRL1, BMPER, BMPR2, CCM2, EDF1, HEY1, HEY2, HOXB5, JAG1, KDM6B, KDR, LAMA5, MESP1, NOTCH1, NRG1, PROX1, S1PR1, SCUBE1, SETSIP, SMAD4, SOX17, SOX18, TMEM100

Gene set: endothelial cell differentiation
The process in which a mesodermal, bone marrow or neural crest cell acquires specialized features of an endothelial cell, a thin flattened cell. A layer of such cells lines the inside surfaces of body cavities, blood vessels, and lymph vessels, making up the endothelium. (Gene Ontology, GO_0045446)
Link: http://amigo.geneontology.org/amigo/term/GO:0045446
